# NONHSAG053701

Organism: Homo sapiens
Source: miEAA, NPInter mature

microRNAs (3):
hsa-miR-18b-5p hsa-miR-18a-3p hsa-miR-4735-5p
